Organism: Drosophila melanogaster
Source: Alliance of Genome Resources disease annotations
Evidence codes: IEA electronic annotation

Associated genes (1):
- CG43373 (uncharacterized protein): implicated via orthology, IEA based on ADCY6 (Hsa)

Disease: lethal congenital contracture syndrome 8
A lethal congenital contracture syndrome characterized by congenital distal joint contractures, reduced fetal movements, and severe motor paralysis leading to death early in the neonatal period that has material basis in homozygous or compound heterozygous mutation in the ADCY6 gene on chromosome 12q13.
Identifier: DOID:0061264
Synonyms: ADCY6-RELATED CONDITION; LCCS8
Parent terms: is a lethal congenital contracture syndrome
